Organism: Xenopus tropicalis
Source: Gene Ontology annotations
Aspect: biological process
Evidence codes: ISS sequence or structural similarity

Genes annotated directly (1):
- insm1 (insulinoma associated 1): acts upstream of or within, ISS

Further genes annotated to more specific terms (1):
- pax6 (paired box 6)

GO term: pancreatic A cell differentiation
The process in which relatively unspecialized cells acquire specialized structural and functional features of a pancreatic A cell. A pancreatic A cell is a cell in the pancreas that secretes glucagon.
Identifier: GO:0003310
Synonyms: pancreatic alpha cell differentiation
Parent terms: is a enteroendocrine cell differentiation; part of endocrine pancreas development
Child terms with annotated genes: pancreatic A cell development (1)
